Organism: Homo sapiens
Source: Enrichr library TISSUES Curated 2025
Set type: genes or proteins expressed in a tissue or cell type
Resource: https://tissues.jensenlab.org/Search

Genes (3644):
A2M AAK1 AASDH AASDHPPT AATF ABCA13 ABCA6 ABCA7 ABCB10 ABCB7 ABCB9 ABCC10 ABCC3 ABCF1 ABHD14A ABHD16A ABHD17A ABHD18 ABHD8 ABI1 ABLIM1 ABLIM3 ABO ABRACL ACAA1
ACAD11 ACAD9 ACADVL ACAN ACAP1 ACAP2 ACAP3 ACBD3 ACBD5 ACD ACHE ACIN1 ACKR1 ACLY ACOT2 ACOT8 ACP5 ACR ACSM6 ACSS2 ACTG1 ACTL7A ACTN1 ACTN4 ACTR1A
ACTR1B ACTR3 ACTR3B ADA ADA2 ADAM10 ADAM17 ADAM19 ADAM28 ADAM8 ADAMTS17 ADAP2 ADAR ADAT2 ADCY4 ADCY6 ADD1 ADD2 ADD3 ADGRA2 ADGRE1 ADGRG5 ADNP ADORA2A ADPGK
ADPRH ADPRM ADRA1A ADRA2A ADRB2 AFAP1L1 AFF3 AFF4 AGAP2 AGFG1 AGO3 AGPAT4 AGTPBP1 AGTR1 AGTR2 AGXT AHCTF1 AHCY AHNAK AHSA1 AHSG AHSP AIF1 AIM2 AIMP2
AIRE AK3 AK6 AKAP17A AKAP5 AKAP9 AKIP1 AKIRIN1 AKNA AKR1C1 AKT2 ALAD ALAS2 ALDH16A1 ALDH18A1 ALDH1A1 ALDH2 ALDH5A1 ALDH6A1 ALDH9A1 ALG5 ALKBH3 ALKBH5 ALKBH7 ALLC
ALMS1 ALOX15 ALOX5AP ALPK1 AMER1 AMOTL1 AMPD2 AMZ2 ANAPC11 ANAPC15 ANGPTL4 ANK1 ANKIB1 ANKRD12 ANKRD13A ANKRD13D ANKRD17 ANKRD26 ANKRD27 ANKRD36C ANKRD46 ANKS1A ANO10 ANO9 ANP32A
ANP32B ANP32E ANPEP ANTXR2 ANXA11 ANXA2 ANXA3 ANXA6 ANXA9 AOAH AP1B1 AP1M1 AP1S2 AP1S3 AP3B1 AP3D1 AP3M1 AP4M1 AP5S1 APAF1 APBB1IP APCDD1 APEX1 API5 APIP
APOA1 APOA2 APOBEC1 APOBEC3F APOC3 APOE APOL3 APOL6 APOM APP APRT APTX AQP3 AREG ARF6 ARFGAP1 ARG2 ARGLU1 ARHGAP1 ARHGAP15 ARHGAP19 ARHGAP24 ARHGAP25 ARHGAP30 ARHGAP35
ARHGAP45 ARHGAP6 ARHGAP9 ARHGDIA ARHGDIB ARHGEF12 ARHGEF18 ARHGEF2 ARHGEF39 ARHGEF40 ARHGEF5 ARIH1 ARL11 ARL5A ARL6IP5 ARMC1 ARMC5 ARPC1B ARPC2 ARPC3 ARPC4-TTLL3 ARPC5 ARRB1 ARRDC1 ASAH1
ASAP1 ASAP2 ASB2 ASB6 ASCC2 ASCC3 ASF1A ASNS ASPM ATAD2 ATAD3B ATF6B ATG10 ATG16L2 ATG2A ATG2B ATG3 ATG9A ATP10D ATP1A2 ATP2A1 ATP2A3 ATP2B1 ATP2B4 ATP2C1
ATP5F1A ATP5F1B ATP5MF ATP5MG ATP5MJ ATP5MK ATP5PD ATP5PO ATP6V1A ATP6V1G1 ATP6V1G2 ATP8A1 ATPAF1 ATRAID ATRIP ATRN ATXN2L ATXN7 ATXN7L3 AUP1 AURKA AURKB AXIN2 AZGP1 AZU1
B2M B3GNT7 B4GALT3 BABAM1 BAG1 BAG6 BANK1 BANP BAZ1A BAZ2A BBS12 BBS9 BCAS4 BCL10 BCL11A BCL11B BCL2A1 BCL2L11 BCLAF1 BCOR BCORL1 BCR BDNF BEST3 BEX2
BHLHE40 BIK BIN1 BIN2 BIRC2 BIRC3 BLK BLMH BLOC1S5 BLOC1S6 BLTP1 BLVRB BMF BMP5 BMX BNIP2 BOC BOLA2B BOP1 BPI BPIFB6 BRAT1 BRD2 BRD7 BRD8
BRF2 BRK1 BRSK1 BRWD3 BST2 BTAF1 BTBD2 BTK BTLA BTN2A1 BTN3A2 BTN3A3 BTRC BUB3 BUD31 BZW2 C1D C1GALT1C1 C1QA C1QC C1RL C1S C2CD2L C3 C4B
C8A C8G CA1 CA5B CACFD1 CACNA2D4 CADPS CALCOCO1 CALCOCO2 CALHM3 CALM1 CALM2 CALM3 CALU CAMK1 CAMK2N2 CAMK4 CANX CAP1 CAPN2 CAPN8 CAPZA1 CAPZA2 CAPZB CARD16
CARD19 CARD8 CARD9 CARHSP1 CARMIL3 CASP10 CASP2 CASP3 CASP4 CASP5 CASP6 CASP7 CASP8 CASP8AP2 CASP9 CASS4 CAVIN2 CBX2 CCAR1 CCAR2 CCDC106 CCDC15 CCDC159 CCDC167 CCDC22
CCDC3 CCDC47 CCDC57 CCDC59 CCDC6 CCDC77 CCDC86 CCDC88B CCHCR1 CCKAR CCKBR CCL11 CCL14 CCL15 CCL17 CCL18 CCL19 CCL21 CCL22 CCL23 CCL24 CCL25 CCL27 CCL3 CCL3L1
CCL4 CCL4L2 CCL5 CCL7 CCM2 CCNA1 CCND3 CCNF CCNG1 CCNG2 CCNI CCNK CCNL2 CCNO CCNQ CCNY CCP110 CCPG1 CCR1 CCR2 CCR3 CCR8 CCRL2 CCSAP CCT2
CCT3 CCT4 CCT5 CCT6A CCT7 CCT8 CD109 CD151 CD160 CD163 CD163L1 CD164 CD19 CD1E CD2 CD200 CD200R1L CD22 CD226 CD244 CD27 CD28 CD2AP CD2BP2 CD300A
CD300E CD300LB CD300LD CD300LF CD33 CD36 CD3D CD3E CD4 CD40 CD40LG CD44 CD47 CD5 CD52 CD53 CD58 CD59 CD5L CD63 CD68 CD69 CD72 CD74 CD79A
CD79B CD80 CD82 CD83 CD84 CD8B CD9 CD93 CD96 CD99 CD99L2 CDA CDC123 CDC20 CDC25A CDC37 CDC42 CDC42EP1 CDC50A CDCA7 CDH17 CDIP1 CDIPT CDK1 CDK11B
CDK5RAP1 CDK5RAP2 CDK7 CDKN2D CDNF CDS2 CDV3 CDX2 CEACAM1 CEACAM21 CEACAM8 CEBPG CELF6 CENPC CENPM CENPP CENPV CEP120 CEP128 CEP131 CEP135 CEP152 CEP192 CEP250 CEP290
CEP350 CEP41 CEP43 CEP57 CEP57L1 CEP63 CEP70 CEP72 CEP76 CEP78 CEP85L CEP89 CEP95 CEP97 CEPT1 CER1 CERS2 CES1 CES4A CETN2 CETN3 CETP CFAP251 CFAP263 CFAP298
CFB CFH CFLAR CFP CGAS CGN CHAF1B CHCHD3 CHD3 CHD6 CHD7 CHD8 CHEK1 CHEK2 CHI3L1 CHIT1 CHKB CHMP2A CHMP4B CHMP5 CHMP7 CHRNA1 CHRNA10 CHRNA3 CHST15
CHST4 CHTF18 CHTOP CHUK CIAO1 CIAO2B CIRSR CISD1 CIZ1 CKAP2L CKAP4 CKAP5 CKLF CLASP1 CLASP2 CLDN19 CLDND1 CLEC10A CLEC12A CLEC16A CLEC17A CLEC2A CLEC2D CLEC4D CLEC6A
CLEC7A CLIC1 CLIC4 CLIP1 CLIP2 CLPP CLPTM1 CLSTN1 CLSTN3 CLTC CLU CLUH CMC2 CMC4 CMPK2 CMTM4 CMTM6 CMTM8 CNDP2 CNGA1 CNIH1 CNIH4 CNN2 CNOT12 CNOT2
CNOT6 CNPY3 CNST CNTRL COA3 COASY COG3 COG4 COG5 COIL COL11A1 COL16A1 COL1A1 COL2A1 COL6A6 COL8A2 COLEC11 COLQ COMMD10 COMMD2 COMMD3 COMMD3-BMI1 COMMD9 COPB1 COPB2
COPE COPS3 COPS7A COPZ1 COQ8B COQ9 CORO1A CORO6 COTL1 COX16 COX6B1 COX7A2 CPAP CPLX3 CPNE5 CPSF2 CPSF6 CR2 CRACR2B CREG1 CRIPT CRISPLD2 CRKL CRLF1 CRLF2
CRNKL1 CROCC CRTAC1 CRTC3 CRYBG3 CRYGS CRYZL1 CS CSE1L CSF1 CSF2 CSF2RA CSF3R CSNK1D CSNK1E CSNK2A3 CSRNP3 CST3 CST5 CST7 CSTB CTBP2 CTDP1 CTDSP1 CTDSP2
CTDSPL2 CTIF CTLA4 CTNS CTPS1 CTR9 CTSA CTSC CTSD CTSE CTSG CTSK CTSV CTSZ CTTN CUL9 CUX1 CWC15 CWC22 CX3CR1 CXCL1 CXCL11 CXCL12 CXCL13 CXCL16
CXCL3 CXCL5 CXCL6 CXCL8 CXCL9 CXCR1 CXCR3 CXCR4 CXCR5 CXCR6 CXXC5 CYB561 CYB561A3 CYB5A CYB5B CYB5R1 CYB5R3 CYB5R5 CYBB CYLD CYP11B1 CYP11B2 CYP1A1 CYP20A1 CYP21A2
CYP27A1 CYP2C8 CYP2S1 CYP2U1 CYP4F3 CYP7B1 CYREN CYSLTR1 CYTH4 CYTIP CYTL1 CYYR1 DAAM1 DAD1 DALRD3 DAPP1 DARS1 DAXX DAZAP1 DAZAP2 DBI DBN1 DBNL DCAF12 DCAF13
DCAF7 DCP2 DCPH1 DCPS DCST2 DCSTAMP DCTN1 DCTN2 DCTN5 DCXR DDAH2 DDB1 DDIT4L DDOST DDR1 DDR2 DDRGK1 DDTL DDX1 DDX18 DDX27 DDX3X DDX43 DDX5 DDX52
DDX56 DECR1 DEDD DEF6 DEF8 DEFA3 DEFB103A DEFB103B DENND1A DENND1C DENND2B DENND4C DENND6A DERL1 DERL2 DGAT2 DGCR6L DGKA DGKD DGKG DGLUCY DHPS DHX15 DHX30 DHX35
DHX38 DHX40 DHX9 DIAPH1 DIP2A DIS3 DLC1 DLGAP5 DLST DMAC1 DMTN DNA2 DNAH6 DNAJA1 DNAJB11 DNAJB2 DNAJB4 DNAJC17 DNAJC2 DNAJC3 DNAJC5 DNAJC8 DNAL1 DNALI1 DNASE1L1
DNASE1L2 DNASE1L3 DNHD1 DNM1 DNM1L DNTT DNTTIP1 DNTTIP2 DOCK10 DOCK2 DOCK6 DOCK7 DOCK8 DOHH DOK1 DOK3 DOK4 DOK7 DOLK DOT1L DPEP2 DPH5 DPP3 DPP4 DPP9
DR1 DRC10 DRD5 DRG2 DRP2 DSCAM DSTN DSTYK DTD1 DTL DTX1 DTX2 DTX3L DUSP22 DUSP5 DUSP7 DUT DYNC1H1 DYNC1I2 DYNC1LI1 DYNLL1 DYNLRB1 DYSF E2F3 E2F6
E2F8 EBAG9 ECE1 ECH1 EDC4 EDEM1 EDRF1 EED EEF1AKMT2 EEF1B2 EEF1D EEF1E1 EEF1G EEF2 EEF2K EEIG1 EEPD1 EFHD1 EGFL7 EGFLAM EGR3 EHBP1L1 EHD1 EHD3 EHMT1
EIF1B EIF2A EIF2B3 EIF2B5 EIF2D EIF2S3 EIF3C EIF3D EIF3E EIF3K EIF3L EIF3M EIF4A1 EIF4A2 EIF4A3 EIF4E2 EIF4EBP1 EIF4EBP3 EIF4ENIF1 EIF4G1 EIF4G2 EIF4G3 EIF4H EIF5AL1 EIF5B
EIF6 ELANE ELAVL1 ELK4 ELMOD3 ELOC ELOF1 ELP2 ELP5 EMC4 EMD EME2 EMILIN1 EMP1 EMP2 EMP3 ENAH ENDOD1 ENO1 ENO2 ENTREP1 ENTREP3 ENY2 EOGT EP400
EPB41 EPB41L2 EPB42 EPN1 EPOR EPPK1 EPRS1 EPS15 EPX ERAP1 ERBIN ERG ERG28 ERLIN1 ERLIN2 ERN1 ERO1B ERP44 ESAM ESCO1 ESCO2 ESF1 ESM1 ESPNL ESYT1
ESYT2 ETF1 ETV7 EVI2B EVL EWSR1 EXOC1 EXOC2 EXOC3 EXOC3L1 EXOC8 EXOG EXOSC10 F11R F12 F2RL2 F5 F8A1 F8A2 F8A3 FA2H FAAP100 FAF2 FAM110B FAM13A
FAM156A FAM156B FAM161A FAM162A FAM168A FAM24B FAM32A FAM76A FAM91A1 FANCA FANCC FANCD2 FARS2 FARSA FARSB FASLG FASN FASTK FAT1 FAT4 FBF1 FBP1 FBXL12 FBXL20 FBXO3
FBXO8 FBXW11 FBXW9 FCAMR FCAR FCER1G FCER2 FCGR1A FCGR2B FCGR3B FCHO1 FCHSD1 FCMR FCRL1 FCRL3 FCRL4 FCRL5 FCRL6 FCRLA FCRLB FCSK FDCSP FDXACB1 FERMT3 FGA
FGB FGD2 FGD3 FGD5 FGF13 FGFBP2 FGFR1OP2 FGFR2 FGFR4 FGG FGL2 FHL2 FHOD1 FIP1L1 FIZ1 FKBP11 FKBP1A FKBP3 FKBP4 FKBP5 FLCN FLII FLNA FLNB FLNC
FLOT1 FLT3 FLT3LG FLVCR1 FLVCR2 FMC1-LUC7L2 FMNL1 FN1 FNBP1 FNDC1 FNIP2 FOLR2 FOLR3 FOSB FOSL1 FOXK2 FOXM1 FOXN1 FOXO1 FOXO4 FOXP1 FPGS FPR2 FRK FRMD1
FRMD4B FRZB FTSJ1 FUCA1 FUNDC2 FURIN FUS FUT3 FUT4 FUT5 FUT7 FXR1 FXR2 FXYD5 FXYD6-FXYD2 FYB1 FYCO1 FYN FYRD1 FYTTD1 FZD5 G3BP1 GAB3 GABARAPL1 GALNT10
GALNT2 GALNT6 GALP GALT GAMT GANAB GANC GAPDH GARS1 GART GAS2L1 GAS6 GATA1 GATA3 GATB GBA2 GBP2 GBP4 GCA GCDH GCH1 GDAP1 GDNF GDPD2 GEMIN5
GET4 GFAP GFI1B GFPT2 GFUS GGPS1 GGT7 GHRL GIGYF2 GIMAP1 GIMAP8 GINS2 GINS4 GIT1 GJA4 GJB2 GK GK5 GLB1 GLDC GLG1 GLIPR1L2 GLMP GLO1 GLRX
GLRX3 GLYAT GLYR1 GMFG GMIP GMNN GMPPA GMPR2 GNA11 GNA13 GNA14 GNAQ GNB5 GNG2 GNG5 GNGT1 GNGT2 GNL1 GOLGA3 GOLGA7 GOLM2 GOLT1B GON7 GOSR1 GP1BA
GP1BB GP5 GP6 GP9 GPA33 GPBAR1 GPD2 GPHRA GPLD1 GPN1 GPN3 GPNMB GPR107 GPR132 GPR137B GPR171 GPR18 GPR183 GPR65 GPRASP2 GPSM1 GPSM3 GPX3 GPX7 GRAP
GRAP2 GRB2 GRK2 GRM3 GRN GSAP GSC GSDMD GSKIP GSN GSR GSTA2 GSTK1 GSTM4 GSTP1 GTF2H2 GTF2H4 GTF2I GTF2IRD1 GTF3C3 GTF3C5 GTPBP3 GTPBP8 GUCA2B GYPB
GYPC GYPE GYS1 GZMA GZMB GZMK GZMM H1-2 H1-3 H1-4 H1-5 H2AC11 H2AC20 H2BC21 H2BC4 H2BC5 H3C13 H3C7 H4C15 HACD3 HADHA HADHB HAL HAMP HAPLN3
HAUS2 HAUS3 HAUS4 HAUS5 HAVCR2 HBA1 HBA2 HBB HBD HBZ HCAR1 HCAR3 HCK HCLS1 HDAC1 HDAC3 HDGF HDGFL3 HDHD5 HEATR1 HELB HELQ HELZ HELZ2 HERC4
HERC6 HEXD HGD HGFAC HHEX HID1 HIGD1A HIKESHI HINT1 HIRA HIRIP3 HLA-A HLA-B HLA-C HLA-DMB HLA-DOA HLA-DPA1 HLA-DQA1 HLA-DQB2 HLA-DRA HLA-DRB1 HLA-DRB3 HLA-DRB5 HLA-E HLA-F
HM13 HMCES HMCN2 HMGA1 HMGCR HMGN1 HMGN2 HMMR HNRNPA1 HNRNPA2B1 HNRNPA3 HNRNPAB HNRNPC HNRNPD HNRNPF HNRNPK HNRNPLL HNRNPM HNRNPU HOOK2 HOOK3 HP1BP3 HPGDS HPN HPS3
HPS4 HPSE HR HRH3 HRH4 HS3ST3A1 HSBP1 HSD17B12 HSD17B4 HSH2D HSP90AA1 HSP90AB1 HSP90B1 HSPA4 HSPA8 HSPA9 HSPB1 HSPBP1 HSPD1 HSPE1 HSPH1 HTR2A HTR3A HUS1 HUWE1
HYLS1 HYOU1 HYPK ICAM1 ICMT ICOS ICOSLG ID3 IDH3A IDO1 IDS IER2 IER5 IFFO2 IFI16 IFI35 IFIH1 IFIT5 IFNA1 IFNA13 IFNA21 IFNA5 IFNAR2 IFNG IFNL2
IFNL3 IFNLR1 IFNW1 IFT140 IFT25 IFT74 IFT80 IFT81 IGF2R IGFALS IGFBP3 IGFBP6 IGLL1 IGSF8 IKBKB IKBKE IKZF1 IKZF3 IL10 IL10RA IL12RB1 IL12RB2 IL13 IL13RA1 IL16
IL17F IL17RA IL17RC IL17REL IL18 IL18BP IL18R1 IL1B IL1R1 IL2 IL21R IL22 IL23A IL23R IL27RA IL31 IL33R IL37 IL38 IL4 IL4I1 IL4R IL5RA IL6R IL6ST
IL7R IL9 ILF2 ILF3 IMMT IMPA1 IMPDH1 IMPDH2 ING3 INIP INMT INPP5B INPP5D INPP5J INPP5K INS INTS1 INTS10 INTS11 INTS13 INVS IPO5 IPO7 IPO9 IQGAP2
IRAG2 IRAK3 IRAK4 IRF2 IRF3 IRF4 IRF7 IRF8 IRS2 ISCA2 ISL1 ITGA2 ITGA2B ITGA6 ITGAD ITGAE ITGAL ITGAM ITGAX ITGB2 ITGB3 ITGB5 ITGB7 ITIH1 ITIH2
ITIH3 ITK ITM2A ITPKB ITPR1 IVD IVNS1ABP IWS1 JADE2 JAK3 JAML JARID2 JCAD JKAMP JPT1 JTB JUND JUP KALRN KANK2 KANSL1 KAT5 KAT7 KBTBD3 KBTBD8
KCNA2 KCNA3 KCNAB1 KCNAB2 KCNE1 KCNE3 KCNJ11 KCNJ2 KCNJ5 KCNK17 KCNMB3 KCNMB4 KCNN3 KCNN4 KCTD3 KCTD5 KDM2A KDM5C KDM5D KGD4 KHDC4 KHDRBS2 KIAA0040 KIAA0513 KIF13B
KIF20B KIF23 KIF26B KIF2C KIF4A KIR2DL3 KIR2DL4 KIR2DS2 KIR3DL1 KIR3DL2 KLC3 KLF11 KLF12 KLF2 KLF6 KLHDC3 KLHL21 KLHL36 KLHL4 KLHL5 KLHL6 KLKB1 KLRC1 KLRC2 KLRD1
KLRF1 KLRG1 KLRG2 KLRK1 KMT2B KMT2C KMT5A KNDC1 KNG1 KNOP1 KPNA4 KRT1 KRT10 KRT12 KRT14 KRT19 KRT2 KRT5 KRT71 KRT9 KRTAP11-1 KSR1 KTN1 L3MBTL2 LAG3
LAGE3 LAMC3 LAMP2 LAMTOR2 LAMTOR3 LANCL1 LAPTM5 LARP1B LARP4B LARP7 LAS1L LASP1 LAX1 LCK LCN2 LCP2 LDHA LDLR LECT2 LEF1 LEFTY1 LEMD2 LENG1 LETM1 LGALS1
LGALS12 LGALS3BP LGALS9 LGALSL LILRA1 LILRA2 LILRA4 LILRA6 LILRB1 LILRB2 LILRB4 LILRB5 LIMA1 LIMS1 LIN9 LIPC LITAF LMAN1 LMF2 LMNB1 LMNB2 LMO1 LMO7 LOC102723996 LOC102724428
LOC102724652 LOC112694756 LOC124905743 LOX LOXL2 LPA LPAR3 LPAR6 LPCAT1 LPIN2 LPXN LRCH3 LRIG1 LRMDA LRP5 LRP8 LRRC25 LRRC41 LRRC75A LRRFIP2 LSM1 LSM14A LSM3 LSP1 LTA
LTB LTBP1 LTBP3 LTC4S LTF LTN1 LUC7L LURAP1L LUZP1 LY6E LY6G6F LY75-CD302 LY86 LY9 LYL1 LYN LYPLA1 LYPLAL1 LYSMD4 M6PR MACROD1 MACROD2 MACROH2A1 MADCAM1 MAEA
MAGEA1 MAGEA2 MAGEA2B MAGEA3 MAGEA4 MAGEB10 MAGEB5 MAGEB6 MAGEC3 MAGED1 MAGED2 MAGOHB MAN2B1 MAN2C1 MANF MAP1B MAP1S MAP2K1 MAP2K2 MAP2K3 MAP2K6 MAP3K1 MAP3K11 MAP3K14 MAP3K2
MAP3K20 MAP3K5 MAP3K7 MAP3K8 MAP4 MAP4K2 MAP4K5 MAP7D2 MAPK1 MAPK13 MAPK14 MAPK3 MAPK7 MAPK8IP3 MAPRE1 MAPRE2 MARCHF2 MARK2 MARK3 MARS1 MAST4 MAT1A MATK MATR3 MAU2
MAVS MAX MBD1 MBNL1 MBTPS1 MCM10 MCM3 MCM5 MCM6 MCM7 MDC1 MECP2 MED11 MED15 MED25 MED30 MED4 MEF2B MEFV MEGF6 MELK MEN1 MERTK METAP2 METRNL
METTL21A METTL2A METTL5 MFNG MGRN1 MIB2 MICAL1 MICAL3 MICALL2 MID1IP1 MIEF2 MIF4GD MIGA2 MINK1 MIS18A MITF MKKS MKNK1 MKNK2 MKRN2 MLC1 MLLT6 MLST8 MMADHC MMD
MMGT1 MMP19 MMP8 MMP9 MMRN1 MMS19 MOB1A MOB3C MOGAT2 MORF4L1 MOV10 MPC1 MPDU1 MPEG1 MPHOSPH10 MPHOSPH6 MPHOSPH8 MPHOSPH9 MPIG6B MPO MPP3 MPZL2 MRAS MREG MROH1
MRPL11 MRPL13 MRPL14 MRPL15 MRPL18 MRPL20 MRPL30 MRPL32 MRPL33 MRPL37 MRPL38 MRPL40 MRPL41 MRPL42 MRPL47 MRPL48 MRPL51 MRPL58 MRPS15 MRPS16 MRPS17 MRPS18B MRPS23 MRPS24 MRPS25
MRPS35 MRPS7 MRS2 MRTFA MRTFB MS4A1 MS4A3 MS4A4A MS4A6A MS4A7 MSANTD4 MSH2 MSL2 MSLN MSN MSRB1 MSTO1 MSX1 MT1H MTA3 MTCH2 MTDH MTERF2 MTERF4 MTF2
MTFP1 MTHFD1 MTIF3 MTM1 MTNR1A MTO1 MTRES1 MTREX MTSS1 MTX2 MUC15 MUCL3 MVB12B MXD3 MYBL2 MYBPC1 MYCBP MYD88 MYH10 MYH14 MYH9 MYL4 MYL6 MYLK MYLK4
MYNN MYO18A MYO18B MYO1F MYO1G MYO7A MYO7B MYO9B MYOC MYPOP MYRIP MZB1 N4BP2 NAA15 NAA16 NAA40 NAA50 NACA NADK NADSYN1 NAGK NAIP NAMPT NANOS3 NAP1L1
NAP1L2 NAPSA NAT8 NBEAL2 NBR1 NCAPG NCF1 NCF2 NCF4 NCK1 NCK2 NCKAP1L NCKIPSD NCOA6 NCR1 NCR2 NCR3 NDC80 NDFIP2 NDRG3 NDRG4 NDUFA11 NDUFA2 NDUFA3 NDUFA6
NDUFA7 NDUFA8 NDUFA9 NDUFAB1 NDUFAF4 NDUFB1 NDUFB10 NDUFB2 NDUFB6 NDUFB8 NDUFB9 NDUFC1 NDUFC2 NDUFS5 NECAP1 NECAP2 NECTIN4 NEDD1 NEDD9 NEK2 NEK9 NELFCD NELFE NEMF NEURL3
NFAM1 NFATC1 NFATC3 NFATC4 NFE2L3 NFIL3 NFKB2 NFKBIA NFKBID NFKBIL1 NFKBIZ NGF NGFR NGLY1 NHEJ1 NHERF1 NHP2 NIBAN1 NIN NIP7 NIPAL3 NIPSNAP3A NKG7 NKIRAS2 NKTR
NKX2-3 NKX2-5 NLK NLRC3 NLRC4 NLRC5 NLRP1 NLRP11 NLRP12 NLRP2B NLRP3 NLRP6 NME6 NME7 NOD1 NOD2 NOL12 NOL9 NOMO2 NONO NOP16 NOP58 NOTCH2 NOX5 NPAT
NPHP3 NPHS1 NPIPB3 NPLOC4 NPM1 NPPB NPR1 NPRL2 NPY1R NR0B2 NR1D2 NR1H2 NR2F2 NR3C2 NR4A2 NR4A3 NR5A1 NRBF2 NRBP1 NREP NRM NRTN NSD2 NSD3 NSFL1C
NSMCE1 NSMCE3 NT5C2 NT5C3A NT5E NTF3 NTHL1 NTRK1 NUBP2 NUCB1 NUCB2 NUCKS1 NUDCD1 NUDT1 NUDT15 NUDT2 NUDT4 NUDT5 NUDT9 NUMA1 NUP210 NUP62 NUP98 NUS1 NUSAP1
NXF1 NXT2 OAS1 OAS2 OAS3 OASL ODF2 ODF2L OFD1 OGFR OLFML2A OLFML3 OPRM1 OR56B1 ORC3 ORMDL1 ORMDL2 OSBP OSBPL11 OSBPL3 OSBPL5 OSBPL7 OSBPL9 OSER1 OSGEP
OSGIN1 OSTC OSTF1 OSTM1 OTUB1 OTUD6B OTUD7B OTULINL OXA1L OXR1 P2RX1 P2RX4 P2RX5 P2RX7 P2RY1 P2RY10 P2RY12 P2RY13 P2RY2 P2RY8 P4HB PABPC1 PABPC4 PADI4 PAFAH1B1
PAG1 PAICS PAIP2 PALM PAM16 PAMR1 PANK3 PAPLN PAPPA PAPSS1 PARD6A PARG PARP15 PARP4 PARP9 PARPBP PARVB PARVG PAWR PAX1 PBK PBX3 PCBP1 PCBP2 PCCB
PCDH15 PCDH18 PCDHA2 PCDHA6 PCDHB11 PCDHB16 PCID2 PCLAF PCM1 PCMT1 PCNT PCNX2 PCSK5 PCYOX1L PDAP1 PDCD10 PDCD4 PDCD5 PDCD6IP PDCD7 PDCL3 PDE12 PDE3A PDE4A PDE4D
PDE7A PDE9A PDGFRA PDHA1 PDIA3 PDIK1L PDLIM1 PDLIM2 PDLIM5 PDLIM7 PDPK1 PDRG1 PDS5B PDZD11 PEAK1 PEAK3 PEAR1 PECAM1 PEDS1 PEF1 PELI1 PELO PERP PEX19 PF4
PFDN1 PFDN2 PFDN5 PFKL PFKM PFKP PFN1 PGAM4 PGGHG PGK1 PGLYRP2 PGM2 PGPEP1 PGRMC1 PHB2 PHC1 PHF20 PHF23 PHF5A PHF6 PHGDH PHIP PHLDB1 PHLDB2 PHRF1
PI16 PIAS3 PIBF1 PIDD1 PIGA PIGH PIGO PIGP PIGT PIK3AP1 PIK3C2B PIK3R5 PIKFYVE PILRB PIM3 PIP4K2A PIP4P1 PITPNB PITRM1 PKM PKN1 PKN2 PLA2G2A PLA2G2D PLA2G2F
PLA2G4A PLA2G4C PLA2G7 PLAAT4 PLAC8 PLAUR PLBD1 PLCG1 PLCG2 PLCH2 PLEC PLEK PLEKHG2 PLEKHG3 PLEKHG4 PLEKHG5 PLEKHM1 PLEKHO1 PLK1 PLK4 PLOD2 PLP2 PLPP6 PLPPR2 PLPPR3
PLSCR1 PLSCR4 PLVAP PLXDC2 PM20D1 PMEL PMEPA1 PMP22 PMPCA PMPCB PNISR PNKD PNKP PNN PNPLA7 PNPO PNRC2 POC1A POC1B POC5 POLD1 POLDIP2 POLE POLGARF POLK
POLL POLM POLR1A POLR1B POLR1D POLR1G POLR3D POM121 POMP PON1 POP5 POTEF POU2AF1 POU2F1 POU2F2 POU5F1 PPA1 PPA2 PPARD PPBP PPFIBP2 PPHLN1 PPIA PPID PPIF
PPIG PPIL1 PPIL2 PPM1K PPM1M PPME1 PPP1CA PPP1CB PPP1R11 PPP1R12A PPP1R12C PPP1R14A PPP1R15A PPP1R16A PPP1R18 PPP1R2 PPP1R3E PPP1R8 PPP1R9B PPP2R2A PPP2R3C PPP3R1 PPP6R1 PPP6R2 PPY
PQBP1 PRAG1 PRAM1 PRCC PRDM15 PRDX1 PRDX2 PRDX3 PRDX5 PRELID1 PRELID3A PRELP PRICKLE3 PRKAA1 PRKAB1 PRKAR1A PRKAR2A PRKCA PRKCB PRKCD PRKCQ PRKCSH PRKD2 PRKX PRMT5
PRMT6 PRMT7 PRND PRNP PROB1 PROC PRORP PRPF19 PRPF40A PRPF8 PRPS1L1 PRPS2 PRRC1 PRRC2A PRSS16 PRSS21 PRTN3 PRUNE1 PRXL2B PSAT1 PSD4 PSEN1 PSG9 PSIP1 PSMA3
PSMA4 PSMA6 PSMA7 PSMB10 PSMB7 PSMB8 PSMC2 PSMC4 PSMD1 PSMD11 PSMD12 PSMD13 PSMD2 PSMD5 PSMD6 PSME1 PSME3 PSME3IP1 PTAFR PTCRA PTDSS1 PTDSS2 PTGDR2 PTGES2 PTGES3
PTGS1 PTGS2 PTK2 PTK2B PTK6 PTMA PTP4A2 PTPN1 PTPN11 PTPN12 PTPN2 PTPN22 PTPN6 PTPN7 PTPRA PTPRC PTPRCAP PTPRF PTTG1 PTTG1IP PUDP PVRIG PXDC1 PXMP2 PYCARD
PYCR1 PYCR2 PYCR3 PYGB PYGL PYURF QARS1 QRICH2 QTRT1 QTRT2 RAB11A RAB11FIP1 RAB14 RAB1A RAB21 RAB23 RAB27B RAB29 RAB31 RAB32 RAB33B RAB37 RAB3D RAB3GAP2 RAB6A
RAB8B RABEP1 RABGAP1 RABGEF1 RABGGTA RABIF RAC2 RACK1 RAD17 RAD50 RAD52 RAG2 RAI1 RALA RALB RALGAPA1 RALGPS2 RALY RAN RANBP1 RANBP2 RANBP9 RANGRF RAP1A RAP1B
RAP1GDS1 RAP2A RAP2B RAPGEF1 RAPGEF2 RAPH1 RARA RARG RARS1 RASA2 RASA3 RASA4 RASAL3 RASGRP1 RASGRP2 RASGRP4 RASSF1 RASSF3 RASSF4 RAVER1 RB1CC1 RBBP6 RBBP9 RBIS RBL2
RBM14-RBM4 RBM17 RBM19 RBM22 RBM25 RBM26 RBM38 RBM4B RBM6 RBM8A RBP5 RC3H2 RCAN3 RCC1L RCC2 RCHY1 RCL1 RCOR1 RCSD1 RDH5 RECQL4 REG3A RELB RELL2 RELT
REM1 REPS1 RET RETREG2 REV1 REV3L RFTN1 RFX5 RFXANK RFXAP RGS1 RGS18 RGS19 RHBDD1 RHBDF2 RHCE RHOA RHOT2 RHPN1 RIC1 RIC8A RIN2 RIN3 RIOX1 RIPK3
RIPOR2 RLIM RMDN1 RMI2 RNASEH1 RNASEL RNASET2 RND3 RNF103 RNF111 RNF13 RNF166 RNF181 RNF187 RNF19B RNF207 RNF213 RNF24 RNF31 RNF41 RNF6 RNPEPL1 RNPS1 RO60 RORC
RPAP3 RPE RPL10A RPL11 RPL12 RPL13A RPL14 RPL15 RPL18 RPL18A RPL19 RPL21 RPL22 RPL26L1 RPL27 RPL27A RPL29 RPL3 RPL30 RPL31 RPL32 RPL36 RPL38 RPL4 RPL5
RPL6 RPL7 RPL7A RPL8 RPL9 RPLP0 RPLP2 RPN2 RPP14 RPP21 RPRD2 RPS10 RPS11 RPS12 RPS14 RPS15 RPS15A RPS16 RPS17 RPS18 RPS19 RPS2 RPS20 RPS21 RPS24
RPS25 RPS26 RPS27 RPS29 RPS3 RPS3A RPS4X RPS5 RPS6KA3 RPS7 RPS8 RPS9 RPSA RPUSD2 RRM1 RRN3 RRP36 RRP7A RSAD1 RSF1 RSL1D1 RSL24D1 RSPH14 RSPRY1 RSU1
RTCA RTCB RTF2 RTN1 RTN3 RTN4 RTTN RUBCN RUBCNL RUFY4 RUNDC1 RUNX1 RUVBL1 RUVBL2 RWDD3 RYR3 S100A12 S100A4 S100A6 S100A8 S100A9 S1PR4 S1PR5 SAE1 SAFB2
SAMD1 SAMD9L SAMHD1 SAMM50 SAMSN1 SAP25 SAPCD2 SARAF SARNP SASH3 SAXO6 SBDS SBF1 SBNO1 SBNO2 SCAF1 SCAF11 SCAI SCAMP1 SCAMP2 SCARF1 SCART1 SCFD1 SCGB1D1 SCIMP
SCML4 SCO2 SCRN1 SDCBP SDCCAG8 SDHAF3 SDHC SDK1 SDR42E1 SEC13 SEC14L2 SEC14L3 SEC22B SEC24C SEC24D SEC31A SEC61A1 SEC61G SEC63 SELENOK SELENOP SELL SELPLG SEMA3G SEMA4D
SEMA7A SEMG1 SENP3 SEPSECS SEPTIN1 SEPTIN10 SEPTIN11 SEPTIN2 SEPTIN5 SEPTIN6 SERBP1 SERPINA1 SERPINA2 SERPINA9 SERPINB1 SERPINB2 SERPINC1 SERPING1 SERPINI2 SETD2 SF1 SF3A1 SF3A2 SF3B2 SF3B6
SFI1 SFPQ SGCA SGMS1 SGO2 SH2D1B SH2D2A SH2D3C SH2D4B SH3BP1 SH3BP2 SH3GL1 SH3GLB2 SH3KBP1 SH3RF3 SHANK3 SHC2 SHE SHFL SHLD1 SHMT1 SHMT2 SHROOM3 SIGLEC1 SIGLEC10
SIGLEC12 SIGLEC15 SIGLEC7 SIGLEC8 SIGLEC9 SIGMAR1 SIMC1 SINHCAF SIPA1 SIRPA SIRPB1 SIRPB2 SIRPG SIRT6 SIRT7 SIVA1 SKA1 SKAP1 SKAP2 SKIC2 SKP1 SLA2 SLAMF1 SLAMF6 SLAMF7
SLAMF8 SLBP SLC10A2 SLC11A1 SLC12A7 SLC12A8 SLC14A1 SLC15A3 SLC16A10 SLC16A3 SLC16A5 SLC16A6 SLC17A8 SLC17A9 SLC18A2 SLC19A1 SLC1A4 SLC1A5 SLC25A12 SLC25A21 SLC25A3 SLC25A37 SLC25A5 SLC25A6 SLC27A3
SLC2A2 SLC2A5 SLC2A6 SLC35A2 SLC35E2B SLC35F2 SLC35F5 SLC35F6 SLC35H1 SLC37A2 SLC38A10 SLC38A11 SLC38A12 SLC38A3 SLC39A11 SLC39A3 SLC39A6 SLC39A7 SLC40A1 SLC43A2 SLC46A1 SLC46A2 SLC49A3 SLC4A1 SLC60A2
SLC6A20 SLC6A4 SLC6A6 SLC7A5 SLC7A7 SLC7A8 SLC9A1 SLC9A9 SLF2 SLFN11 SLIRP SLMAP SLPI SLURP1 SMAD2 SMAD6 SMAP1 SMAP2 SMARCA5 SMARCAL1 SMARCC2 SMARCD1 SMARCD3 SMC3 SMIM12
SMIM24 SMIM8 SMOC2 SMPD4 SMR3B SNAP23 SNAPC5 SND1 SNED1 SNRNP200 SNRNP27 SNRPA SNRPB2 SNRPD2 SNRPD3 SNRPF SNTB1 SNX15 SNX17 SNX20 SNX29 SNX3 SOD3 SON SORBS2
SORD SORT1 SOS1 SOX6 SOX7 SP2 SP3 SP8 SPAG7 SPARCL1 SPATA13 SPC24 SPCS1 SPHK1 SPHK2 SPIB SPICE1 SPIDR SPINK1 SPINK8 SPINT4 SPNS1 SPNS3 SPOCD1 SPOUT1
SPPL2A SPPL2B SPPL3 SPRR2A SPRR2B SPRR3 SPSB2 SPTB SPTBN1 SPTLC2 SRC SREBF1 SREBF2 SRF SRFBP1 SRGAP2 SRP19 SRP68 SRPRA SRRM1 SRRM2 SRSF4 SRSF5 SRSF8 SRSF9
SS18L1 SSNA1 SSPN SSR4 SSU72 ST14 ST3GAL4 ST6GAL1 STAB2 STAC STAG2 STAM STAMBP STAMBPL1 STAP1 STARD3 STARD3NL STARD7 STARD9 STAT5B STAU2 STIM1 STK10 STK16 STK39
STK40 STOM STOML2 STON2 STRADA STRIP1 STX4 STX5 STX7 STXBP5 STXBP6 SUCNR1 SUDS3 SUGT1 SULT1A1 SULT1A3 SULT1A4 SULT1C4 SULT1E1 SUPV3L1 SURF6 SUSD1 SVIL SWAP70 SWSAP1
SYAP1 SYCE2 SYDE2 SYK SYNE1 SYNE2 SYNE4 SYNGR2 SYNRG SYPL1 SYS1 SYT12 SYTL1 SYTL2 SYTL4 SYVN1 SZT2 TAC1 TADA2A TAF1C TAGAP TAGLN TAGLN2 TANK TAOK1
TAOK3 TAPBP TARBP1 TARDBP TASOR2 TATDN2 TBC1D10C TBC1D23 TBC1D31 TBC1D5 TBC1D7 TBCA TBCK TBK1 TBL1X TBX10 TBX5 TBX6 TBXA2R TBXAS1 TC2N TCAF2 TCAIM TCEA1 TCEA3
TCF19 TCF25 TCF7 TCF7L2 TCFL5 TCHP TCL1A TCOF1 TCP1 TCP11L1 TCP11L2 TEC TECR TEDC1 TEN1 TESPA1 TEX19 TFAM TFDP2 TFE3 TFIP11 TGFB1 TGFBR3 TGFBRAP1 TGM2
TGOLN2 THAP6 THAP7 THBS1 THEMIS THEMIS2 THNSL2 THOC1 THRAP3 THUMPD1 THUMPD2 THYN1 TIA1 TIGIT TIMM17B TIMM21 TIMM29 TIMM50 TIMP1 TINAGL1 TIPE2 TIRAP TJAP1 TJP2 TK1
TKT TLE5 TLN1 TLR1 TLR10 TLR2 TLR3 TLR4 TLR5 TLR9 TLX1 TM2D3 TM9SF1 TM9SF4 TMBIM1 TMC4 TMC6 TMC8 TMCO6 TMEM106A TMEM107 TMEM109 TMEM123 TMEM131L TMEM134
TMEM138 TMEM14C TMEM150C TMEM184B TMEM208 TMEM216 TMEM230 TMEM231 TMEM242 TMEM243 TMEM245 TMEM258 TMEM259 TMEM267 TMEM40 TMEM59 TMEM60 TMEM63A TMEM63B TMEM69 TMEM9 TMEM91 TMLHE TMPO TMSB10
TMSB15B TMSB15C TMSB4X TMUB1 TMX1 TMX2 TNF TNFAIP6 TNFRSF10B TNFRSF10C TNFRSF10D TNFRSF11A TNFRSF13B TNFRSF14 TNFRSF17 TNFRSF18 TNFRSF19 TNFRSF1A TNFRSF25 TNFRSF8 TNFRSF9 TNFSF10 TNFSF11 TNFSF12 TNFSF13
TNFSF13B TNFSF14 TNIK TNIP1 TNIP3 TNNI1 TNNI3 TNNT2 TNPO1 TNS1 TNS3 TNXB TOMM40 TOMM70 TOP1 TOP2B TOR1AIP1 TOR2A TOX TOX4 TP53 TP53INP1 TP53RK TP63 TP73
TPCN2 TPD52 TPD52L2 TPGS1 TPI1 TPM3 TPM4 TPMT TPP2 TRA2B TRABD TRAF1 TRAF3 TRAF3IP2 TRAF3IP3 TRAF5 TRAIP TRAM1 TRAPPC10 TRAPPC2L TRAPPC4 TRAPPC6A TRAPPC6B TRAT1 TRDMT1
TREM1 TREML1 TREX1 TRIAP1 TRIB1 TRIM10 TRIM13 TRIM17 TRIM21 TRIM25 TRIM26 TRIM28 TRIM39 TRIM40 TRIM56 TRIM6-TRIM34 TRIM65 TRIM68 TRIO TRIP10 TRMO TRMT112 TRMT2B TRNT1 TROAP
TRPC6 TRPV2 TRUB1 TSC1 TSC2 TSC22D3 TSC22D4 TSEN54 TSNAX TSPAN7 TSPO TSR1 TSSC4 TSTD1 TTC12 TTC39B TTC7B TTF2 TTR TTYH2 TTYH3 TUBA1C TUBA4A TUBB TUBB4A
TUBB4B TUBG1 TUBGCP2 TUBGCP3 TUBGCP5 TUBGCP6 TUFM TUT4 TXK TXN2 TXNDC5 TXNDC8 TXNL1 TXNRD1 TYR TYROBP TYRP1 U2AF1 U2AF2 UBA1 UBA52 UBA6 UBA7 UBAC1 UBAC2
UBAP2L UBASH3B UBB UBD UBE2C UBE2D2 UBE2E3 UBE2F UBE2G1 UBE2J1 UBE2K UBE2L3 UBE2L6 UBE2T UBE2V2 UBE3D UBE4A UBIAD1 UBL4A UBOX5 UBR1 UBR4 UBTD2 UCKL1 UCP2
UFC1 UGDH UGP2 UGT1A1 UHRF1 ULK3 ULK4 UMODL1 UMPS UNC119 UNC13D UNC50 UNC93A UQCR10 UQCRFS1 URB1 UROD USB1 USF2 USHBP1 USP14 USP2 USP24 USP3 USP39
USP4 USP47 USP8 UTP14C UTP18 UTY UVSSA UXT VAMP2 VAMP3 VAMP5 VAPB VASP VAV1 VCL VCP VCPKMT VDAC1 VDAC2 VDAC3 VEGFB VIM VIPR2 VKORC1L1 VMAC
VMP1 VNN1 VNN2 VOPP1 VPREB3 VPS13A VPS13B VPS26A VPS26C VPS29 VPS45 VPS4B VPS72 VPS9D1 VSIR VSTM1 VTA1 VTCN1 VTI1A VTN VWA8 VWCE VWF WARS1 WAS
WASF2 WASHC2A WDFY4 WDR1 WDR73 WDR81 WDR90 WDR91 WDTC1 WEE1 WEE2 WHAMM WHR1 WIPF1 WNT10A WRAP73 XAB2 XAF1 XCL1 XCL2 XKR6 XPNPEP1 XPOT XPR1 XRCC3
XRCC6 YARS1 YBX3 YIF1A YIF1B YIPF4 YKT6 YRDC YTHDF1 YWHAB YWHAE YWHAG YWHAH YWHAQ YWHAZ YY1 YY1AP1 ZACN ZAP70 ZBP1 ZBTB18 ZBTB22 ZBTB25 ZBTB32 ZBTB49
ZC3H14 ZC3H15 ZC3H18 ZC3H7A ZC3HAV1 ZC3HC1 ZCCHC17 ZCCHC7 ZDHHC17 ZDHHC18 ZDHHC3 ZDHHC4 ZDHHC8 ZER1 ZFC3H1 ZFP37 ZFP62 ZFP64 ZFP91 ZFPM1 ZFTRAF1 ZFY ZFYVE19 ZFYVE27 ZFYVE28
ZKSCAN1 ZKSCAN2 ZMAT5 ZMIZ2 ZMYM3 ZMYM5 ZNF12 ZNF135 ZNF14 ZNF140 ZNF16 ZNF160 ZNF17 ZNF175 ZNF18 ZNF180 ZNF185 ZNF19 ZNF211 ZNF212 ZNF213 ZNF22 ZNF224 ZNF23 ZNF24
ZNF25 ZNF254 ZNF26 ZNF260 ZNF28 ZNF3 ZNF30 ZNF304 ZNF318 ZNF32 ZNF326 ZNF33B ZNF34 ZNF366 ZNF37A ZNF382 ZNF385A ZNF395 ZNF43 ZNF44 ZNF444 ZNF45 ZNF503 ZNF514 ZNF521
ZNF527 ZNF551 ZNF563 ZNF571 ZNF581 ZNF587 ZNF589 ZNF593 ZNF598 ZNF614 ZNF615 ZNF620 ZNF641 ZNF672 ZNF675 ZNF7 ZNF706 ZNF708 ZNF710 ZNF713 ZNF724 ZNF75A ZNF75D ZNF765 ZNF785
ZNF789 ZNF799 ZNF808 ZNF823 ZNF827 ZNF831 ZNF839 ZNF844 ZRANB3 ZSCAN18 ZSCAN20 ZSCAN25 ZSCAN29 ZSCAN30 ZSWIM4 ZW10 ZWINT ZYX ZZZ3

Set: HEMATOPOIETIC SYSTEM
